NG2-glia cell, Brain
Mus musculus, CellMarker 2.0

Cell Ontology: CL:0002453
Papers: JAM-A is a novel surface marker for NG2-Glia in the adult mouse brain. BMC neuroscience 2010 (PMID 20184779)
Tissue: Brain
Condition: normal

Marker genes (1):
- F11r (F11 receptor): reported as JAM-A; experiment (PMID 20184779)
